Relations of Homo sapiens FZD3 in curated interaction databases, through Pathway Commons

FZD3 interacts with ADAMTS13 (BioGRID) [PMID 33961781]; ADGRG5 (IntAct/BioGRID) [PMID 28514442, 33961781]; C2CD4B (BioGRID) [PMID 33961781]; CHRNA4 (BioGRID) [PMID 33961781]; CSTL1 (BioGRID) [PMID 33961781]; DCANP1 (BioGRID) [PMID 33961781]; DPM2 (BioGRID) [PMID 33961781]; GIPC1 (HPRD) [PMID 12011974]; GIPC2 (HPRD) [PMID 12011974]; GIPC3 (HPRD) [PMID 12011974]; GPR21 (IntAct/BioGRID) [PMID 28514442, 33961781]; HNF4A (BIND) [PMID 14988562]; HPN (BioGRID) [PMID 33961781]; MKRN2 (BioGRID) [PMID 32460013]; NUP210P1 (BioGRID) [PMID 33961781]; OR10H2 (BioGRID) [PMID 33961781]; SDCBP (IntAct) [PMID 18256285]; SYNE4 (IntAct/BioGRID) [PMID 26186194, 28514442, 33961781]; TMEM169 (BioGRID) [PMID 33961781]; UPK1A (IntAct/BioGRID) [PMID 28514442]; VNN2 (IntAct/BioGRID) [PMID 28514442, 33961781]; XAGE1A (IntAct/BioGRID) [PMID 28514442]; XAGE1B (IntAct/BioGRID) [PMID 28514442]; ZBBX (IntAct/BioGRID) [PMID 28514442, 33961781].